Organism: Homo sapiens
Source: GenCC gene-disease validity submissions

Genes (1):
- COL2A1 (collagen type II alpha 1 chain): supportive (autosomal dominant, Orphanet) PMID:23653587

Disease: spondylometaphyseal dysplasia, Schmidt type
Identifier: MONDO:0008478
